GO0005677 chromatin silencing complex
Homo sapiens, miEAA, miRWalk GO mature

microRNAs (38):
- hsa-let-7a-5p
- hsa-let-7b-5p
- hsa-let-7c-5p
- hsa-miR-1180-3p
- hsa-miR-124-3p
- hsa-miR-128-3p
- hsa-miR-130b-3p
- hsa-miR-132-3p
- hsa-miR-138-5p
- hsa-miR-17-5p
- hsa-miR-181a-5p
- hsa-miR-181b-5p
- hsa-miR-181c-5p
- hsa-miR-192-5p
- hsa-miR-199a-5p
- hsa-miR-19b-3p
- hsa-miR-215-5p
- hsa-miR-216a-5p
- hsa-miR-217-5p
- hsa-miR-23a-3p
- hsa-miR-26b-5p
- hsa-miR-27b-3p
- hsa-miR-324-3p
- hsa-miR-328-3p
- hsa-miR-331-3p
- hsa-miR-34a-5p
- hsa-miR-424-5p
- hsa-miR-425-5p
- hsa-miR-449a
- hsa-miR-449b-5p
- hsa-miR-484
- hsa-miR-615-3p
- hsa-miR-671-5p
- hsa-miR-7-5p
- hsa-miR-877-3p
- hsa-miR-9-5p
- hsa-miR-93-5p
- hsa-miR-98-5p
